# melanosome transport

Organism: Bos taurus
Source: Gene Ontology annotations
Aspect: biological process
Evidence codes: IBA biological aspect of ancestor; IEA electronic annotation; ISS sequence or structural similarity

The directed movement of melanosomes into, out of or within a cell, or between cells, by means of some agent such as a transporter or pore.

Genes annotated directly (6):
- BLOC1S3 (biogenesis of lysosomal organelles complex 1 subunit 3): involved in, ISS; IEA
- BLOC1S6 (biogenesis of lysosomal organelles complex 1 subunit 6): involved in, ISS; IBA; IEA
- MREG (melanoregulin): involved in, IEA
- RAB11A (RAB11A, member RAS oncogene family): involved in, IBA; ISS
- RAB11B (RAB11B, member RAS oncogene family): involved in, ISS; IEA
- RAB1A (RAB1A, member RAS oncogene family): involved in, IEA

Identifier: GO:0032402
Parent terms: is a melanosome localization; is a establishment of melanosome localization; is a pigment granule transport
